Organism: Rattus norvegicus
Source: Alliance of Genome Resources disease annotations
Evidence codes: IEA electronic annotation

Associated genes (1):
- Anxa11 (annexin A11): implicated via orthology, IEA based on ANXA11 (Hsa)

Disease: inclusion body myopathy and brain white matter abnormalities
An inclusion body myopathy with Paget disease of bone and frontotemporal dementia that is characterized by proximal limb girdle muscle weakness affecting the lower and upper limbs and resulting in gait difficulties and scapular winging and that has material basis in heterozygous mutation in the ANXA11 gene on chromosome 10q22.
Identifier: DOID:0081121
Synonyms: IBMWMA; MSP6; multisystem proteinopathy 6
Parent terms: is a autosomal dominant disease; is a inclusion body myopathy with Paget disease of bone and frontotemporal dementia; is a Leukoencephalopathies
